# OV90

Organism: Homo sapiens
Source: Harmonizome dataset Achilles Cell Line Gene Essentiality Profiles
Set type: cell line
Association: gene-cell line associations by sensitivity of cell line to gene knockdown
Measurement: relative cell proliferation

Increased fitness (105):
LPA FADS6 SNRPD2 GABRB3 HSD3BP4 RCSD1 DDX4 DUS3L ATP6V1E2 GAMT PHF3 CBFA2T3 TEAD1 CYP3A43 RPS3 CNKSR2 NFAT5 NRDC DDX41 UBL7 UQCRC1 DDX47 PSMC2 AGAP5 RIMS3
LILRA2 PRMT1 HLA-DMB VPS26A TOP1 EMX2 ENAM SP8 UBQLNL TRPV5 RPS9 UBB RNPS1 NEUROD4 TEAD2 CALCR ALDH3B2 CXCR3 TRIM27 HECTD2 PDE6D ENPP5 PIK3R6 TGIF1 FGD1
LIG1 PLCB3 INTS4 AGAP6 INTS4P1 PIGK RING1 INTS4P2 ZNF569 CX3CR1 BAG2 C1orf87 AHCYL2 CHN1 SORCS3 HSD17B14 NDUFS7 AZIN1 EXOSC8 COX7C ZNF624 SUPT16H PPARG GNAQ KIR3DL3
DPM1 NFATC3 PRKD1 PSMD1 CRNN TGFA ARHGEF15 CHD1 GATM CNGA2 MMP2 ZNF556 MNAT1 MDFI ZNF101 NANP ABHD16A ATP8A2 HNRNPL ZNF692 GRB10 MLLT1 VN1R1 B3GNT5 SLC4A9
HTR1E NR6A1 DKK3 ZFHX3 DDX17

Decreased fitness (128):
- ADRB3 (adrenoceptor beta 3)
- NAPEPLD (N-acyl phosphatidylethanolamine phospholipase D)
- DNAI1 (dynein axonemal intermediate chain 1)
- TLX1 (T cell leukemia homeobox 1)
- ABCB1 (ATP binding cassette subfamily B member 1)
- PCLO (piccolo presynaptic cytomatrix protein)
- TMPRSS5 (transmembrane serine protease 5)
- CLDN3 (claudin 3)
- GPR155 (G protein-coupled receptor 155)
- DUS1L (dihydrouridine synthase 1 like)
- FCRLA (Fc receptor like A)
- PCDH15 (protocadherin related 15)
- ENTPD3 (ectonucleoside triphosphate diphosphohydrolase 3)
- GUCA1A (guanylate cyclase activator 1A)
- SULT1C2 (sulfotransferase family 1C member 2)
- MKRN3 (makorin ring finger protein 3)
- ZNF568 (zinc finger protein 568)
- PDLIM5 (PDZ and LIM domain 5)
- PPP1R14C (protein phosphatase 1 regulatory inhibitor subunit 14C)
- PNPLA6 (patatin like domain 6, lysophospholipase)
- PKD2 (polycystin 2, transient receptor potential cation channel)
- HTR2B (5-hydroxytryptamine receptor 2B)
- SIRT2 (sirtuin 2)
- NRG1 (neuregulin 1)
- STRN4 (striatin 4)
- PLSCR2 (phospholipid scramblase 2)
- CERS5 (ceramide synthase 5)
- TTLL1 (TTL family tubulin polyglutamylase complex subunit L1)
- KRT18 (keratin 18)
- SLC35F2 (solute carrier family 35 member F2)
- DCTN4 (dynactin subunit 4)
- CASP7 (caspase 7)
- POC1A (POC1 centriolar protein A)
- PCDHA11 (protocadherin alpha 11)
- ZCCHC3 (zinc finger CCHC-type containing 3)
- ANTXR1 (ANTXR cell adhesion molecule 1)
- IL16 (interleukin 16)
- UBE2A (ubiquitin conjugating enzyme E2 A)
- WNT2B (Wnt family member 2B)
- PTBP3 (polypyrimidine tract binding protein 3)
- ARL9 (ARF like GTPase 9)
- MAFF (MAF bZIP transcription factor F)
- KCTD10 (potassium channel tetramerization domain containing 10)
- SLC22A7 (solute carrier family 22 member 7)
- INSM1 (INSM transcriptional repressor 1)
- EVPL (envoplakin)
- FOXC1 (forkhead box C1)
- APBB1 (amyloid beta precursor protein binding family B member 1)
- HRH2 (histamine receptor H2)
- UGP2 (UDP-glucose pyrophosphorylase 2)
- B4GALT7 (beta-1,4-galactosyltransferase 7)
- YWHAQ (tyrosine 3-monooxygenase/tryptophan 5-monooxygenase activation protein theta)
- DDIT4 (DNA damage inducible transcript 4)
- MAB21L2 (mab-21 like 2)
- AMDHD1 (amidohydrolase domain containing 1)
- RCOR3 (REST corepressor 3)
- FOXD3 (forkhead box D3)
- RNF34 (ring finger protein 34)
- PRDM5 (PR/SET domain 5)
- LTB4R (leukotriene B4 receptor)
- DAP (death associated protein)
- WEE1 (WEE1 G2 checkpoint kinase)
- ZMYM1 (zinc finger MYM-type containing 1)
- PHF6 (PHD finger protein 6)
- GJB1 (gap junction protein beta 1)
- COPS8 (COP9 signalosome subunit 8)
- KIR2DS4 (killer cell immunoglobulin like receptor, two Ig domains and short cytoplasmic tail 4 (gene/pseudogene))
- RNF112 (ring finger protein 112)
- TUBB2A (tubulin beta 2A class IIa)
- GRIA2 (glutamate ionotropic receptor AMPA type subunit 2)
- RGN (regucalcin)
- NIN (ninein)
- GSTP1 (glutathione S-transferase pi 1)
- SCN2A (sodium voltage-gated channel alpha subunit 2)
- RYR1 (ryanodine receptor 1)
- INHBA (inhibin subunit beta A)
- CARM1 (coactivator associated arginine methyltransferase 1)
- FGF3 (fibroblast growth factor 3)
- SLC16A4 (solute carrier family 16 member 4)
- TRIM24 (tripartite motif containing 24)
- SEC13 (SEC13 homolog, nuclear pore and COPII component)
- AP3D1 (adaptor related protein complex 3 subunit delta 1)
- HLA-DRB1 (major histocompatibility complex, class II, DR beta 1)
- FN3K (fructosamine 3 kinase)
- RTP1 (receptor transporter protein 1)
- NPTXR (neuronal pentraxin receptor)
- TXN (thioredoxin)
- S100A3 (S100 calcium binding protein A3)
- ARG2 (arginase 2)
- ABHD16B (abhydrolase domain containing 16B)
- TGIF2 (TGFB induced factor homeobox 2)
- SLC26A9 (solute carrier family 26 member 9)
- KCNJ2 (potassium inwardly rectifying channel subfamily J member 2)
- RANBP1 (RAN binding protein 1)
- STRN (striatin)
- AP3S1 (adaptor related protein complex 3 subunit sigma 1)
- SOD3 (superoxide dismutase 3)
- TRIM60 (tripartite motif containing 60)
- KRT12 (keratin 12)
- HDAC7 (histone deacetylase 7)
- PLA2R1 (phospholipase A2 receptor 1)
- LBP (lipopolysaccharide binding protein)
- RAP1B (RAP1B, member of RAS oncogene family)
- TULP3 (TUB like protein 3)
- PSIP1 (PC4 and SRSF1 interacting protein 1)
- IL26 (interleukin 26)
- SNX29 (sorting nexin 29)
- RBM47 (RNA binding motif protein 47)
- RNF113A (ring finger protein 113A)
- HBG1 (hemoglobin subunit gamma 1)
- HTR1D (5-hydroxytryptamine receptor 1D)
- SKA2 (spindle and kinetochore associated complex subunit 2)
- TFB1M (transcription factor B1, mitochondrial)
- FDX1 (ferredoxin 1)
- DDX6 (DEAD-box helicase 6)
- MT1F (metallothionein 1F)
- IP6K3 (inositol hexakisphosphate kinase 3)
- FZD4 (frizzled class receptor 4)
- NDUFB2 (NADH:ubiquinone oxidoreductase subunit B2)
- KLRC2 (killer cell lectin like receptor C2)
- RHOA (ras homolog family member A)
- PPP1R16B (protein phosphatase 1 regulatory subunit 16B)
- CYP21A1P (cytochrome P450 family 21 subfamily A member 1, pseudogene)
- NDN (necdin, MAGE family member)
- TOX2 (TOX high mobility group box family member 2)
- CDK18 (cyclin dependent kinase 18)
- SPHK1 (sphingosine kinase 1)
- MPPE1 (metallophosphoesterase 1)
